Organism: Mus musculus
Source: Mouse Genome Informatics, Mammalian Phenotype annotations of single-gene genotypes

Genes whose perturbation gives this phenotype (10):
- Bace1 (beta-site APP cleaving enzyme 1): Bace1<tm1Psa>/Bace1<tm1Psa> PMID:23792428
- Dst (dystonin): Dst<Tg4>/Dst<Tg4> PMID:24381311
- Egr3 (early growth response 3): Egr3<tm1Jmi>/Egr3<tm1Jmi> PMID:11978828
- Elp1 (elongator complex protein 1): Elp1<tm1.2Id>/Elp1<tm1.2Id> PMID:22922231
- Etv1 (ets variant 1): Etv1<tm1Tmj>/Etv1<tm1Tmj> PMID:10850491; Etv1<tm1Tmj>/Etv1<tm1Tmj> PMID:11891988; Etv1<tm2Tmj>/Etv1<tm2Tmj> PMID:11891988
- Gdnf (glial cell line derived neurotrophic factor): Gdnf<tm1Rosl>/Gdnf<tm1Rosl> PMID:18305247
- Gfra1 (glial cell line derived neurotrophic factor family receptor alpha 1): Gfra1<tm3Jmi>/Gfra1<tm3Jmi> PMID:18305247
- Ntf3 (neurotrophin 3): Ntf3<tm1Lfr>/Ntf3<tm1Lfr> PMID:18305247
- Ret (ret proto-oncogene): Ret<tm2.1Heno>/Ret<tm2.1Heno> PMID:18305247; Ret<tm1Heno>/Ret<tm1Heno> PMID:18305247; Ret<tm12(RET)Jmi>/Ret<tm12(RET)Jmi> PMID:18305247; 1 more
- Shc1 (src homology 2 domain-containing transforming protein C1): Shc1<tm4Paw>/Shc1<tm4Paw> PMID:17626887; Shc1<tm7Paw>/Shc1<tm7Paw> PMID:17626887

Further genes annotated to more specific terms (5):
- Erbb2 (erb-b2 receptor tyrosine kinase 2)
- Ngfr (nerve growth factor receptor (TNFR superfamily, member 16))
- Nrg1 (neuregulin 1)
- Ntrk1 (neurotrophic tyrosine kinase, receptor, type 1)
- Runx3 (runt related transcription factor 3)

Phenotype: abnormal muscle spindle morphology
any structural anomaly of the sensory organs in muscle that are involved in the stretch reflex
Identifier: MP:0004069
Synonyms: abnormal Kuhne spindle; abnormal neuromuscular spindle morphology
Parent terms: is a abnormal skeletal muscle mechanoreceptor morphology
Child terms with annotated genes: abnormal primary muscle spindle morphology (1); abnormal secondary muscle spindle morphology (1); increased muscle spindle number (2); decreased muscle spindle number (7)
